Organism: Homo sapiens
Source: miEAA, miRPathDB GO Biological process mature

microRNAs (3):
hsa-miR-100-5p, hsa-miR-1296-5p, hsa-miR-193b-3p

microRNA set: cellular hyperosmotic response
